rRNA binding
Candida tropicalis MYA-3404, Gene Ontology annotations

Binding to a ribosomal RNA.

Identifier: GO:0019843
Parent terms: is a RNA binding
Child terms with annotated genes: 5S rRNA binding (1)
Aspect: molecular function
Evidence codes: IEA electronic annotation

Genes annotated directly: enables, IEA (6):
CTRG_00378, CTRG_01166, MRPL6, RPL9B, CTRG_01026, MRP17

Further genes annotated to more specific terms (1):
RPL5
